Organism: Canis lupus familiaris
Source: Gene Ontology annotations
Aspect: cellular component
Evidence codes: IBA biological aspect of ancestor; IEA electronic annotation

Genes annotated directly (2):
- CHRNA10 (cholinergic receptor nicotinic alpha 10 subunit): part of, IEA
- CHRNA9 (cholinergic receptor nicotinic alpha 9 subunit): part of, IEA

Genes annotated directly: part of, IBA; IEA (8):
CHRNA5, CHRNB1, CHRNA4, CHRNA6, CHRNB2, CHRNA2, CHRNB3, CHRND

Genes annotated directly: part of, IBA (5):
CHRNA1, CHRNA3, CHRNA7, CHRNB4, CHRNG

GO term: acetylcholine-gated channel complex
A homo- or hetero-pentameric protein complex that forms a transmembrane channel through which ions may pass in response to acetylcholine binding.
Identifier: GO:0005892
Synonyms: nicotinic acetylcholine-gated receptor-channel complex
Parent terms: is a monoatomic ion channel complex; is a plasma membrane signaling receptor complex
